Organism: Homo sapiens
Source: Enrichr library DepMap CRISPR GeneDependency CellLines 2023
Set type: genes whose CRISPR knockout reduces the fitness of a cancer cell line
Resource: https://depmap.org/

Genes (500):
ABI1, ACTR5, ADAT2, ADAT3, ADRM1, ADSS2, AGAP9, AIFM1, AKR1B15, ALG6, ANAPC13, ANKRD49, ANKRD52, APC, ARF1, ARF6, ARHGEF7, ARID1A, ARPC2, ASCC3, ATIC, ATP2B1, ATP5MG, ATXN10, BAP1,
BARD1, BCAP31, BIRC6, BLM, BMAL2, BMF, BRAT1, BRCA1, BRK1, BRMS1, BTAF1, C17orf58, C18ORF21, C1D, C9orf78, CA5A, CACNB1, CACYBP, CAMLG, CAND1, CARM1, CASC3, CCDC12, CCDC137, CCDC144A,
CCP110, CD276, CEP55, CEP97, CEPT1, CHCHD5, CHTOP, CKAP2L, CKS2, CMIP, CNOT11, CNOT2, CNOT9, COA5, COASY, COG2, COG4, COIL, COP1, COQ7, CORO6, COX6C, CREBBP, CS, CSDE1,
CSH2, CWC25, CXXC1, CYB5R4, CYFIP1, DCP2, DDA1, DDN, DDX1, DET1, DHX29, DHX35, DHX40, DICER1, DNAAF5, DNAJA1, DNLZ, DPH1, DPH2, DPH5, DPH6, DPM3, DPY30, DRAP1, DROSHA,
EAF1, EDC4, EEF1A1, EHMT2, EIF3K, EIF3L, EIF4E2, EIF5AL1, EIF5B, ELAVL1, EMC1, ENO1, EP300, EPOP, ERBB2, EXOC2, EXOC4, EXOC8, EXTL3, FADD, FBXO11, FBXO28, FBXW7, FCGR1A, FCHO2,
FIS1, FITM2, FLII, FOXA2, GATAD2A, GET1, GGT1, GJD3, GLMN, GMNN, GOLGA6B, GOLGA6D, GOLGA6L6, GOLGA8M, GOLGA8N, GOLGA8R, GON4L, GORASP2, GPAT2, GPATCH1, GPI, GRK2, GRK5, GSDMA, H3C11,
HAP1, HAPSTR1, HEMK2, HEXIM1, HNRNPA1L2, HNRNPA2B1, HSBP1, HSD17B10, HSP90AB1, HSPA13, ICE2, IGLON5, INO80C, INTS10, INTS14, INTS15, INTS4, IST1, ISYNA1, ITGAV, ITGB5, KAT2A, KAT7, KATNB1, KCTD10,
KCTD5, KDM8, KIF22, KLF16, KLF5, KMT2D, KMT5B, KNTC1, KRABD5, KRAS, KRT8, KRTAP10-9, KRTAP21-1, LAMTOR1, LAMTOR4, LCE1F, LCE2C, LCMT1, LEMD2, LENG1, LENG8, LIN54, LRRC37A2, LRRC37B, LRRC3C,
LSM12, LSM14A, LTB4R, MAEA, MALL, MAPRE1, MARK2, MBTPS2, MCMBP, MCPH1, MEAF6, MED10, MED15, MED16, MED19, MED23, MED24, MED25, MED7, METTL1, METTL23, MGAT2, MICOS10, MIEN1, MIMS1,
MIOS, MLX, MON2, MPRIP, MRE11, MRPL12, MRPS35, MRPS6, MRPS7, MSL1, MT2A, MYBL2, MYO9B, MZT2A, NAA30, NAA35, NACA2, NASP, NCKAP1, NDUFA2, NDUFA6, NDUFA8, NDUFAF3, NDUFB1, NDUFB4,
NDUFS2, NF2, NFATC2IP, NFRKB, NFYA, NIPBL, NR2C2AP, NSMCE1, NSMCE2, NSMCE4A, NUDT16L1, NUP35, NUP58, NUTM2A, OR2T2, OR4C46, OR4D9, OR4N2, OR6C6, OR7G2, OR8A1, ORC3, OST4, OTUD5, PABIR1,
PAGR1, PALB2, PARN, PARS2, PAXIP1, PCM1, PDCD5, PDCL3, PDE12, PEX1, PEX6, PIK3CA, PLEKHM1, PNISR, PNKP, POC1A, POLR1G, POLR2M, POLR3D, PPA2, PPME1, PPP2R2A, PPP6C, PPP6R3, PQBP1,
PRB4, PRCC, PRDX2, PRKRIP1, PRPF39, PSMB11, PSPC1, PSTK, PTAR1, PTBP1, PTPN20, PTTG1, PUM2, QRICH1, RAB10, RAB18, RAB21, RAB35, RAB6A, RABIF, RALGAPA1, RALGAPB, RAPGEFL1, RBBP7, RBM15,
RBM33, RBSN, RCOR1, RGP1, RMI2, RMND5A, RNASEK, RNF168, RPL13A, RPL15, RPL21, RPL23A, RPL35A, RPL36A, RPL41, RPL6, RPL7L1, RPRD1B, RPS10, RPS2, RPSA, RRAGA, RRAGC, RRN3, RSAD1,
RTRAF, SAFB, SAMD4B, SAP130, SCNM1, SCYL1, SDHAF2, SEC62, SEPHS2, SEPSECS, SEPTIN11, SEPTIN2, SETDB1, SHLD2, SINHCAF, SLC25A5, SLC25A51, SLC2A1, SLC33A1, SLC35B2, SLC39A10, SLC3A2, SLC4A7, SLC7A1, SLC7A5,
SMARCA4, SMARCD1, SMG1, SMURF2, SNRNP48, SNRPA, SNRPD3, SOWAHC, SOX7, SPMAP1, SPRR1B, SPTSSA, SREBF1, SRRM2, SSBP1, STAG2, STAMBP, STARD7, STK40, STX4, SUMO2, SUPT3H, SVBP, TACC3, TADA1,
TADA2A, TADA3, TAF13, TAF1D, TAF3, TAF5L, TAF6L, TBC1D20, TDG, TDP2, TEFM, TEN1, TENT4B, THAP5, TIAL1, TIPARP, TIPRL, TKT, TLN1, TM2D1, TM2D2, TMCO6, TMEM165, TMEM167A, TMEM41B,
TOX4, TPRKB, TRAF2, TRAPPC13, TRAPPC2L, TRIM33, TRIM61, TRIP13, TRMT6, TRMT61A, TRNAU1AP, TSEN34, TSFM, TSLIG3B, TXNRD1, UBA5, UBA6, UBC, UBE2H, UBE2S, UBE2V1, UBR5, UCHL5, UFC1, UFL1,
UFM1, UGP2, UNC45A, UNC50, UQCRQ, USP14, USP15, USP17L10, USP17L13, USP18, UTP14A, UXS1, VCL, VCPIP1, VPS16, VPS29, VPS36, VPS39, VPS4A, VPS52, VPS53, WAPL, WARS2, WASF2, WDR26,
WDR36, WDR70, WDR73, WIPF2, XRCC2, XYLT2, YEATS2, YPEL1, YTHDF2, YWHAZ, ZBTB12, ZC3H13, ZFC3H1, ZFX, ZNF217, ZNF236, ZNF273, ZNF486, ZNF511, ZNF730, ZNF91, ZNF98, ZRANB2, ZWILCH, ZZZ3

Gene set: DAN-G
